Organism: Saccharomyces cerevisiae S288C
Source: Saccharomyces Genome Database phenotype annotations

Genes whose perturbation gives this phenotype (67):
- ATG1 (serine/threonine protein kinase ATG1): null, classical genetics, stationary, further elevation of prion formation in the null mutant relative to wt during chronological aging wh PMID:28435839
- BIM1 (microtubule-binding protein BIM1): null, systematic mutation set, enhanced [GAR+] induction upon exposure to Staphylococcus hominis PMID:25171409
- BTN2 (Btn2p): null, classical genetics, mild increase in the frequency of stable de novo prion variants PMID:18833194
- CAT2 (carnitine O-acetyltransferase CAT2): null, systematic mutation set, enhanced [GAR+] induction upon exposure to Staphylococcus hominis PMID:25171409
- CCR4 (CCR4-NOT core exoribonuclease subunit CCR4): null, classical genetics PMID:19067491
- CTT1 (catalase T): null, classical genetics PMID:25601439
- CUR1 (Cur1p): null, classical genetics, mild increase in the frequency of stable de novo prion variants PMID:18833194
- DER1 (derlin): null, classical genetics PMID:19067491
- DIA2 (DNA-binding SCF ubiquitin ligase subunit DIA2): null, classical genetics PMID:19067491
- DSE4 (endo-1,3(4)-beta-glucanase): null, systematic mutation set, enhanced [GAR+] induction upon exposure to Staphylococcus hominis PMID:25171409
- EMA17 (Ema17p): null, systematic mutation set, enhanced [GAR+] induction upon exposure to Staphylococcus hominis PMID:25171409
- GPG1 (Gpg1p): overexpression, classical genetics PMID:23358669
- HAC1 (transcription factor HAC1): null, classical genetics PMID:19067491
- HCM1 (Hcm1p): null, systematic mutation set, enhanced [GAR+] induction upon exposure to Staphylococcus hominis PMID:25171409
- ICE2 (Ice2p): null, systematic mutation set, enhanced [GAR+] induction upon exposure to Staphylococcus hominis PMID:25171409
- IRE1 (bifunctional endoribonuclease/protein kinase IRE1): null, classical genetics PMID:19067491
- IXR1 (DNA-binding transcription repressor IXR1): null, systematic mutation set, enhanced [GAR+] induction upon exposure to Staphylococcus hominis PMID:25171409
- JJJ1 (Jjj1p): null, large-scale survey, >5-fold increased in the frequency of [PSI+] generation compared to the wt control, in a strain over PMID:42631351
- KAR3 (Kar3p): null, systematic mutation set, enhanced [GAR+] induction upon exposure to Staphylococcus hominis PMID:25171409
- KRE28 (Kre28p): null, systematic mutation set, enhanced [GAR+] induction upon exposure to Staphylococcus hominis PMID:25171409
- MCA1 (Ca(2+)-dependent cysteine protease MCA1): null, classical genetics PMID:23376483
- MMS1 (Mms1p): null, systematic mutation set, enhanced [GAR+] induction upon exposure to Staphylococcus hominis PMID:25171409
- MMS22 (Mms22p): null, systematic mutation set, enhanced [GAR+] induction upon exposure to Staphylococcus hominis PMID:25171409
- MSN2 (stress-responsive transcriptional activator MSN2): null, classical genetics PMID:19067491
- NOT3 (CCR4-NOT core subunit NOT3): null, classical genetics PMID:19067491
- OPI1 (transcriptional regulator OPI1): null, systematic mutation set, enhanced [GAR+] induction upon exposure to Staphylococcus hominis PMID:25171409
- PFK1 (6-phosphofructokinase subunit alpha): null, systematic mutation set, enhanced [GAR+] induction upon exposure to Staphylococcus hominis PMID:25171409
- PHO5 (acid phosphatase PHO5): null, classical genetics PMID:19067491
- PIN4 (Pin4p): overexpression, classical genetics, Sup35-GFP aggregates become larger upon overexpression of Pin4C PMID:23358669
- PMA1 (H(+)-exporting P2-type ATPase PMA1): overexpression, classical genetics PMID:19797769; unspecified, classical genetics PMID:19797769
- PPH22 (phosphoprotein phosphatase 2A catalytic subunit PPH22): null, classical genetics PMID:19067491
- PPQ1 (protein-serine/threonine phosphatase): null, classical genetics PMID:19067491
- PSP1 (Psp1p): null, systematic mutation set, enhanced [GAR+] induction upon exposure to Staphylococcus hominis PMID:25171409
- RAD61 (Rad61p): null, systematic mutation set, enhanced [GAR+] induction upon exposure to Staphylococcus hominis PMID:25171409
- RDS2 (gluconeogenesis transcription factor RDS2): null, systematic mutation set, enhanced [GAR+] induction upon exposure to Staphylococcus hominis PMID:25171409
- RPA12 (DNA-directed RNA polymerase I core subunit RPA12): null, systematic mutation set, enhanced [GAR+] induction upon exposure to Staphylococcus hominis PMID:25171409
- RPA14 (DNA-directed RNA polymerase I subunit RPA14): null, systematic mutation set, enhanced [GAR+] induction upon exposure to Staphylococcus hominis PMID:25171409
- RPL16A (60S ribosomal protein uL13 RPL16A): null, large-scale survey, >5-fold increased in the frequency of [PSI+] generation compared to the wt control, in a strain over PMID:42631351
- RPL24B (60S ribosomal protein eL24 RPL24B): null, classical genetics, 18.3-fold increase in the frequency of induced [PSI+] generation (overproducing the prion domain (NM PMID:42631351; null, classical genetics, 3-fold increase in the frequency of spontaneous generation and 16-fold increase in induced [PSI+] ge PMID:42631351; null, large-scale survey, >5-fold increased in the frequency of [PSI+] generation compared to the wt control, in a strain over PMID:42631351
- RPL31B (60S ribosomal protein eL31 RPL31B): null, large-scale survey, >5-fold increased in the frequency of [PSI+] generation compared to the wt control, in a strain over PMID:42631351
- RPL6B (60S ribosomal protein eL6 RPL6B): null, large-scale survey, >5-fold increased in the frequency of [PSI+] generation compared to the wt control, in a strain over PMID:42631351
- RPN4 (stress-regulated transcription factor RPN4): null, classical genetics PMID:19067491
- RPS18A (40S ribosomal protein uS13 RPS18A): null, large-scale survey, >5-fold increased in the frequency of [PSI+] generation compared to the wt control, in a strain over PMID:42631351
- RPS19B (40S ribosomal protein eS19 RPS19B): null, systematic mutation set, enhanced [GAR+] induction upon exposure to Staphylococcus hominis PMID:25171409
- RPS21A (40S ribosomal protein eS21 RPS21A): null, systematic mutation set, enhanced [GAR+] induction upon exposure to Staphylococcus hominis PMID:25171409
- RXT3 (Rxt3p): null, systematic mutation set, enhanced [GAR+] induction upon exposure to Staphylococcus hominis PMID:25171409
- SAC3 (Sac3p): null, systematic mutation set, enhanced [GAR+] induction upon exposure to Staphylococcus hominis PMID:25171409
- SOD1 (superoxide dismutase SOD1): null, classical genetics, increased prion formation is suppressed by addition of exogenous glutathione PMID:25601439
- SOD2 (superoxide dismutase SOD2): null, classical genetics PMID:25601439
- SOK1 (Sok1p): null, systematic mutation set, enhanced [GAR+] induction upon exposure to Staphylococcus hominis PMID:25171409
- SPC72 (gamma-tubulin complex subunit SPC72): null, systematic mutation set, enhanced [GAR+] induction upon exposure to Staphylococcus hominis PMID:25171409
- STD1 (Std1p): overexpression, classical genetics PMID:19797769
- STE18 (Ste18p): overexpression, classical genetics PMID:32708832
- SUP35 (translation termination factor GTPase eRF3): reduction of function, classical genetics PMID:33546497
- TAH1 (Tah1p): null, classical genetics, 1.2 fold increase in the frequency of de novo [URE3] appearance; also improves [URE3] strength and s PMID:33811921
- TSR3 (ribosome biogenesis protein TSR3): null, large-scale survey, >5-fold increased in the frequency of [PSI+] generation compared to the wt control, in a strain over PMID:42631351
- UAF30 (Uaf30p): null, systematic mutation set, enhanced [GAR+] induction upon exposure to Staphylococcus hominis PMID:25171409
- UBP6 (ubiquitin-specific protease UBP6): null, classical genetics PMID:19067491
- UBP7 (ubiquitin-specific protease UBP7): null, classical genetics PMID:19067491
- VAC8 (protein anchor VAC8): null, classical genetics PMID:19067491
- WHI2 (Whi2p): null, classical genetics PMID:19067491
- WSS1 (metalloendopeptidase WSS1): null, systematic mutation set, enhanced [GAR+] induction upon exposure to Staphylococcus hominis PMID:25171409
- YCL001W-A (uncharacterized protein): null, systematic mutation set, enhanced [GAR+] induction upon exposure to Staphylococcus hominis PMID:25171409
- YDL032W: null, systematic mutation set, enhanced [GAR+] induction upon exposure to Staphylococcus hominis PMID:25171409
- YIH1 (Yih1p): null, classical genetics PMID:19067491
- YIL028W: null, systematic mutation set, enhanced [GAR+] induction upon exposure to Staphylococcus hominis PMID:25171409
- YNL109W: null, systematic mutation set, enhanced [GAR+] induction upon exposure to Staphylococcus hominis PMID:25171409

Phenotype: prion formation: increased
The conversion from the state of being prion-free to the state of having prions.
